D-glucosamine catabolic process
Homo sapiens, Gene Ontology annotations

The chemical reactions and pathways resulting in the breakdown of glucosamine (2-amino-2-deoxyglucopyranose), an aminodeoxysugar that occurs in combined form in chitin.

Identifier: GO:0006043
Synonyms: chitosamine catabolic process; chitosamine catabolism; glucosamine breakdown; glucosamine catabolic process; glucosamine catabolism; glucosamine degradation
Parent terms: is a D-glucosamine metabolic process; is a glucosamine-containing compound catabolic process
Aspect: biological process
Evidence codes: IBA biological aspect of ancestor; IMP mutant phenotype; TAS traceable author statement

Genes annotated directly (2):
- GNPDA1 (glucosamine-6-phosphate deaminase 1): involved in, IMP PMID:9438414; TAS; IBA
- GNPDA2 (glucosamine-6-phosphate deaminase 2): involved in, TAS; IBA
